ventral pedicellar campaniform sensillum
Drosophila melanogaster, Alliance of Genome Resources curated wild-type expression

A campaniform sensillum that is one of around 46 sensilla arranged in 10 transverse rows on the ventral side of the pedicel. It is elliptical with a low profile and socket (type 5). The central cuticular specialization has a raised profile, and the sockets are fused to the sockets of adjacent sensilla in the same row. It is around 3.5-4 micrometers in length.

Identifier: FBbt:00004416
Synonyms: v.Ped; ventral pedicellar sensillum campaniformium; vPS
Parent terms: is a haltere campaniform sensillum; part of haltere pedicel

Genes expressed here (1):
- Ten-m (Tenascin major): (wandering third instar larval stage, immunohistochemistry) PMID:9142491
